Structure: P11.ppa
Species: Caenorhabditis elegans
Database: Alliance of Genome Resources curated wild-type expression
Description: post-embryonic cell of pedigree P11.ppa, only present in male animals.
Identifier: WBbt:0007823
Parent terms: is a male-specific anatomical entity; is a post-embryonic cell

Genes expressed here (3):
- cog-1 (Homeobox domain-containing protein): (Nematoda Life Stage, in situ reporter) PMID:12482710
- lin-17 (Frizzled-4): (L3 larva Ce, in situ reporter) PMID:19154732; (Nematoda Life Stage, in situ reporter) PMID:8804313
- mab-5 (Homeobox protein mab-5): (Nematoda Life Stage, immunohistochemistry) PMID:8103754
